# CL-349773

Organism: Homo sapiens
Source: Probes & Drugs

Targets (5):
- GAA (alpha glucosidase): biochemical pActivity 4.4
- FTL (ferritin light chain): biochemical pActivity 4.6
- ALDH1A1 (aldehyde dehydrogenase 1 family member A1): biochemical pActivity 4.45
- MAPT (microtubule associated protein tau): biochemical pActivity 4.78
- FBXO3 (F-box protein 3): biochemical pActivity 5.35
